normal cellular potassium level
Schizosaccharomyces pombe, PomBase single-locus phenotype annotations

A cell phenotype observed in the vegetative growth phase of the life cycle in which the amount of potassium ion measured in a cell is normal (i.e. indistinguishable from wild type).

Identifier: FYPO:0001538
Synonyms: normal cellular potassium ion level; normal cellular potassium level during vegetative growth
Parent terms: is a normal level of substance in cell during vegetative growth

Genes whose perturbation gives this phenotype (4):
- zip2 (zinc transporter): zip2delta (deletion, Substance quantification) PMID:18637840
- zip3 (ZIP zinc transporter 1): zip3delta (deletion, Substance quantification) PMID:18637840
- zrt1 (high-affinity Zn(2+) transporter Zrt1): zrt1delta (deletion, Substance quantification) PMID:18637840
- zhf1 (ER zinc importer, CDF family, Zhf1): zhf1delta (deletion, Substance quantification) PMID:18637840
